sterol transporter activity (GO:0015248)
Danio rerio, FishEnrichr library GO Molecular Function 2018

Set type: genes annotated to a Gene Ontology molecular function

Genes (32):
osbpl9, apoa4b, osbpl1a, apoeb, LOC100331149, osbp, osbpl3a, si:ch211-106a19, osbpl2a, apoa1b, abcg8, abcg2a, abcg4a, abcg2d, apoa1a, apoa4a, apoea, osbpl2b, abcg1, osbpl5, LOC100334085, osbp2a, abcg2c, osbpl6, abcg4b,
osbpl3b, zgc:162608, osbpl10b, abcg5, osbpl7, si:dkey-7f3, osbpl11
